MP:0005094 abnormal T cell proliferation
Mus musculus, Enrichr library MGI Mammalian Phenotype 2017

Set type: genes associated with a phenotype

Genes (28):
- Fyn (Fyn proto-oncogene, Src family tyrosine kinase)
- Cd74 (CD74 antigen (invariant polypeptide of major histocompatibility complex, class II antigen-associated))
- Rgs2 (regulator of G-protein signaling 2)
- Crlf2 (cytokine receptor-like factor 2)
- Ighm (immunoglobulin heavy constant mu)
- Dok1 (docking protein 1)
- Jak3 (Janus kinase 3)
- Ly6a (lymphocyte antigen 6 family member A)
- Itgb2 (integrin beta 2)
- Irf1 (interferon regulatory factor 1)
- Cd86 (CD86 antigen)
- Malt1 (MALT1 paracaspase)
- Il7r (interleukin 7 receptor)
- Lat (linker for activation of T cells)
- Il15ra (interleukin 15 receptor, alpha chain)
- Fasl (Fas ligand)
- Cd247 (CD247 antigen)
- Cd3g (CD3 antigen, gamma polypeptide)
- Rhoh (ras homolog family member H)
- Stat4 (signal transducer and activator of transcription 4)
- Traf5 (TNF receptor-associated factor 5)
- Satb1 (special AT-rich sequence binding protein 1)
- Il12b (interleukin 12b)
- Il2 (interleukin 2)
- Cd81 (CD81 antigen)
- Slfn2 (schlafen 2)
- Gfi1 (growth factor independent 1 transcription repressor)
- Fas (Fas cell surface death receptor)
